# TG(20:3n6/20:4(5Z,8Z,11Z,14Z)/22:2(13Z,16Z))

Organism: Homo sapiens
Source: Harmonizome dataset HMDB Metabolites of Enzymes
Set type: metabolite
Association: protein-metabolite associations by manual literature curation
Measurement: association by literature curation

Genes (34):
MOGAT3, P4HB, CPT1A, APOB, LIPG, LIPF, CETP, LIPC, MOGAT1, APOA5, MOGAT2, CPT1B, LPL, APOA4, DGAT2, APOE, SLC27A1, LIPE, APOA1, PNLIPRP2, PNLIPRP1, MTTP, CEL, DGAT1, PLB1,
APOC3, CPT2, PNLIP, PNPLA4, MGLL, CES1, LIPA, PNPLA3, CD36

Link: http://www.hmdb.ca/metabolites/HMDB53883
